Disease: chromosome 10q23 deletion syndrome
Species: Rattus norvegicus
Database: Rat Genome Database disease ontology annotations
Description: A chromosomal deletion syndrome that is characterized by dysmorphic facies, developmental delay and multiple congenital abnormalities and huvenile polyposis, has material basis in recurrent deletions of chromosome 10q22.3-q23.2.
Identifier: DOID:0060389
Parent terms: is a chromosomal deletion syndrome; is a Adenomatous Polyps
Evidence codes: ISS sequence or structural similarity

Genes annotated directly (1):
- Bmpr1a (bone morphogenetic protein receptor type 1A): ISS from MouseDO
